Multifocal motor neuropathy
Homo sapiens, DisGeNET, all sources

UMLS: C0393847
Class: Disease or Syndrome

Score below 0.1, mostly text-mined (13):
- HLA-DRB1 (major histocompatibility complex, class II, DR beta 1)
- CCR5 (C-C motif chemokine receptor 5)
- CSF2 (colony stimulating factor 2)
- IGHM (immunoglobulin heavy constant mu)
- CXCL10 (C-X-C motif chemokine ligand 10)
- LAMC2 (laminin subunit gamma 2)
- MAG (myelin associated glycoprotein)
- PGM3 (phosphoglucomutase 3)
- CNTN2 (contactin 2)
- NFASC (neurofascin)
- PTPN22 (protein tyrosine phosphatase non-receptor type 22)
- GLDN (gliomedin)
- PRR32 (proline rich 32)
